# cytoplasmic ribonucleoprotein granule (GO:0036464)

Organism: Caenorhabditis elegans
Source: WormEnrichr library GO Cellular Component GeneRIF
Set type: genes linked to the term through PubMed papers that mention both

Genes (11):
dcr-1, dcap-1, unc-119, car-1, rde-12, pgl-1, glh-1, fust-1, pgl-3, nhl-2, ifet-1
